GO term: bent DNA binding
Species: Caenorhabditis elegans
Database: Gene Ontology annotations
Description: Binding to DNA in a bent conformation.
Identifier: GO:0003681
Parent terms: is a DNA binding
Aspect: molecular function
Evidence codes: IBA biological aspect of ancestor

Genes annotated directly (3):
- snpc-3.1 (snRNA-activating protein complex subunit 3): enables, IBA
- snpc-3.2 (snRNA-activating protein complex subunit 3): enables, IBA
- snpc-3.4 (snRNA-activating protein complex subunit 3): enables, IBA
